Organism: Homo sapiens
Source: Harmonizome dataset GeneSigDB Published Gene Signatures
Set type: PubMedID
Association: gene-PubMedID associations by PubMedID of publication reporting gene signature
Measurement: association by data aggregation

Genes (82):
- PRDX3 (peroxiredoxin 3)
- YME1L1 (YME1 like 1 ATPase)
- HIF1A (hypoxia inducible factor 1 subunit alpha)
- HNRNPA1 (heterogeneous nuclear ribonucleoprotein A1)
- MAP3K5 (mitogen-activated protein kinase kinase kinase 5)
- SOD2 (superoxide dismutase 2)
- HNRNPR (heterogeneous nuclear ribonucleoprotein R)
- MYC (MYC proto-oncogene, bHLH transcription factor)
- UBE2D3 (ubiquitin conjugating enzyme E2 D3)
- UBE2D1 (ubiquitin conjugating enzyme E2 D1)
- CCR1 (C-C motif chemokine receptor 1)
- RANBP2 (RAN binding protein 2)
- CSE1L (chromosome segregation 1 like)
- TACC1 (transforming acidic coiled-coil containing protein 1)
- CTSS (cathepsin S)
- PPP3R1 (protein phosphatase 3 regulatory subunit B, alpha)
- USP7 (ubiquitin specific peptidase 7)
- CAT (catalase)
- LAMTOR3 (late endosomal/lysosomal adaptor, MAPK and MTOR activator 3)
- ESPL1 (extra spindle pole bodies like 1, separase)
- CUL1 (cullin 1)
- USP14 (ubiquitin specific peptidase 14)
- ATF6B (activating transcription factor 6 beta)
- SRSF1 (serine and arginine rich splicing factor 1)
- MPHOSPH6 (M-phase phosphoprotein 6)
- APAF1 (apoptotic peptidase activating factor 1)
- HNRNPU (heterogeneous nuclear ribonucleoprotein U)
- USP8 (ubiquitin specific peptidase 8)
- HSF2 (heat shock transcription factor 2)
- KPNA4 (karyopherin subunit alpha 4)
- FBXO5 (F-box protein 5)
- SMNDC1 (survival motor neuron domain containing 1)
- ITPR1 (inositol 1,4,5-trisphosphate receptor type 1)
- JAK1 (Janus kinase 1)
- UBE2N (ubiquitin conjugating enzyme E2 N)
- HLA-DRA (major histocompatibility complex, class II, DR alpha)
- UBE3A (ubiquitin protein ligase E3A)
- HLA-DOA (major histocompatibility complex, class II, DO alpha)
- CUL2 (cullin 2)
- HSPA4 (heat shock protein family A (Hsp70) member 4)
- RNMT (RNA guanine-7 methyltransferase)
- PIGB (phosphatidylinositol glycan anchor biosynthesis class B)
- ATF6 (activating transcription factor 6)
- GLRX2 (glutaredoxin 2)
- APBB1 (amyloid beta precursor protein binding family B member 1)
- NCK1 (NCK adaptor protein 1)
- TLR2 (toll like receptor 2)
- CENPC (centromere protein C)
- TNPO1 (transportin 1)
- UBE2L3 (ubiquitin conjugating enzyme E2 L3)
- MICA (MHC class I polypeptide-related sequence A)
- PIK3CA (phosphatidylinositol-4,5-bisphosphate 3-kinase catalytic subunit alpha)
- TCP1 (t-complex 1)
- HAT1 (histone acetyltransferase 1)
- UBE2D2 (ubiquitin conjugating enzyme E2 D2)
- CANX (calnexin)
- CASP1 (caspase 1)
- HNRNPK (heterogeneous nuclear ribonucleoprotein K)
- CUL5 (cullin 5)
- AXIN2 (axin 2)
- ATF2 (activating transcription factor 2)
- ST13 (ST13 Hsp70 interacting protein)
- UPF3A (UPF3A regulator of nonsense mediated mRNA decay)
- MICB (MHC class I polypeptide-related sequence B)
- TRAF6 (TNF receptor associated factor 6)
- CBX3 (chromobox 3)
- UBE2A (ubiquitin conjugating enzyme E2 A)
- GSTT2 (glutathione S-transferase theta 2 (gene/pseudogene))
- TXN (thioredoxin)
- HSP90AA1 (heat shock protein 90 alpha family class A member 1)
- CASP9 (caspase 9)
- PCNA (proliferating cell nuclear antigen)
- CMC4 (C-X9-C motif containing 4)
- HNRNPDL (heterogeneous nuclear ribonucleoprotein D like)
- CENPB (centromere protein B)
- PTPRC (protein tyrosine phosphatase receptor type C)
- NAE1 (NEDD8 activating enzyme E1 subunit 1)
- UBE2V2 (ubiquitin conjugating enzyme E2 V2)
- CASP4 (caspase 4)
- RNASE4 (ribonuclease A family member 4)
- GPX3 (glutathione peroxidase 3)
- USP33 (ubiquitin specific peptidase 33)

Gene set: 19074895-Table3
Study: PMID:19074895
Link: http://genesigdb.org/genesigdb/signaturedetail.jsp?signatureId=19074895-Table3
